Organism: Gallus gallus
Source: Gene Ontology annotations
Aspect: biological process
Evidence codes: IBA biological aspect of ancestor; IEA electronic annotation; ISS sequence or structural similarity

Genes annotated directly (3):
- AGRP (agouti related neuropeptide): involved in, IBA
- CFAP20 (cilia and flagella associated protein 20): involved in, ISS
- NR4A3 (nuclear receptor subfamily 4 group A member 3): involved in, IEA

GO term: positive regulation of feeding behavior
Any process that activates or increases the frequency, rate or extent of feeding behavior.
Identifier: GO:2000253
Synonyms: positive regulation of behavioral response to food; positive regulation of behavioural response to food; positive regulation of feeding behaviour
Parent terms: is a positive regulation of behavior; is a regulation of feeding behavior
Regulates: positively regulates feeding behavior
